negative regulation of myeloid cell differentiation (GO:0045638)
Mus musculus, miEAA, GO Annotations indirect mature

microRNAs (44):
- mmu-let-7a-5p
- mmu-let-7b-5p
- mmu-let-7c-5p
- mmu-let-7d-5p
- mmu-let-7e-5p
- mmu-let-7f-5p
- mmu-let-7g-5p
- mmu-let-7i-5p
- mmu-miR-107-3p
- mmu-miR-124-5p
- mmu-miR-126a-3p
- mmu-miR-145a-5p
- mmu-miR-188-3p
- mmu-miR-1929-5p
- mmu-miR-1943-5p
- mmu-miR-1958
- mmu-miR-195a-5p
- mmu-miR-1961
- mmu-miR-196a-5p
- mmu-miR-202-3p
- mmu-miR-206-3p
- mmu-miR-26a-5p
- mmu-miR-297b-3p
- mmu-miR-29a-3p
- mmu-miR-3057-3p
- mmu-miR-323-3p
- mmu-miR-335-3p
- mmu-miR-34a-3p
- mmu-miR-34a-5p
- mmu-miR-34b-5p
- mmu-miR-466a-3p
- mmu-miR-466d-3p
- mmu-miR-466e-3p
- mmu-miR-466f-3p
- mmu-miR-466l-3p
- mmu-miR-466n-3p
- mmu-miR-466q
- mmu-miR-467f
- mmu-miR-467g
- mmu-miR-669c-3p
- mmu-miR-669f-3p
- mmu-miR-669m-3p
- mmu-miR-9-5p
- mmu-miR-98-5p
